Module: enriched in activated dendritic cells (I) (M119)
Species: Homo sapiens
Database: Blood transcription modules (Li and others, 2014)

Genes (11):
RIN2, CXCL2, SLAMF8, CD83, IL4I1, PRKCD, PLXDC2, RGL1, ATP1B1, CD86, IL1RN
